# StemCell_Coller06_136genes

Organism: Homo sapiens
Source: GeneSigDB
Tissue: Stem Cell
Study organism: Human
Platform: affy_HuGeneFL
Source paper: PMID 16509772, TableS11

Table S1. Quiescence Genes Involved in Intercellular Communication Genes regulated by one  two  or three signals at 14 h  4 d  or 20 d that are involved in intercellular communication are listed  along with their classification by functional category

Genes (88):
- FGF2 (fibroblast growth factor 2)
- IL32 (interleukin 32)
- PLAUR (plasminogen activator, urokinase receptor)
- PGRMC1 (progesterone receptor membrane component 1)
- F3 (coagulation factor III, tissue factor)
- HTRA1 (HtrA serine peptidase 1)
- TGFB1 (transforming growth factor beta 1)
- TGFB3 (transforming growth factor beta 3)
- MMP10 (matrix metallopeptidase 10)
- CDH13 (cadherin 13)
- BMP1 (bone morphogenetic protein 1)
- FGF5 (fibroblast growth factor 5)
- LAMA4 (laminin subunit alpha 4)
- THBS2 (thrombospondin 2)
- SEMA3A (semaphorin 3A)
- BMPR1A (bone morphogenetic protein receptor type 1A)
- IL6 (interleukin 6)
- ITGA9 (integrin subunit alpha 9)
- CXADR (CXADR cell adhesion molecule)
- BMP4 (bone morphogenetic protein 4)
- FGF4 (fibroblast growth factor 4)
- VEGFC (vascular endothelial growth factor C)
- HAS2 (hyaluronan synthase 2)
- SERPING1 (serpin family G member 1)
- LIFR (LIF receptor subunit alpha)
- SERPINF1 (serpin family F member 1)
- LAMC1 (laminin subunit gamma 1)
- ITGB5 (integrin subunit beta 5)
- IL13 (interleukin 13)
- ITGA8 (integrin subunit alpha 8)
- C1R (complement C1r)
- COL15A1 (collagen type XV alpha 1 chain)
- ECM1 (extracellular matrix protein 1)
- COL8A1 (collagen type VIII alpha 1 chain)
- ITGA2 (integrin subunit alpha 2)
- CSPG4 (chondroitin sulfate proteoglycan 4)
- MMP11 (matrix metallopeptidase 11)
- FZD2 (frizzled class receptor 2)
- A2M (alpha-2-macroglobulin)
- TFPI2 (tissue factor pathway inhibitor 2)
- TNC (tenascin C)
- OPRK1 (opioid receptor kappa 1)
- BDNF (brain derived neurotrophic factor)
- NPR3 (natriuretic peptide receptor 3)
- TFRC (transferrin receptor)
- IGF2R (insulin like growth factor 2 receptor)
- CCN1 (cellular communication network factor 1)
- SEMA3B (semaphorin 3B)
- TNFRSF1A (TNF receptor superfamily member 1A)
- DCN (decorin)
- PLAU (plasminogen activator, urokinase)
- PTHLH (parathyroid hormone like hormone)
- TIMP3 (TIMP metallopeptidase inhibitor 3)
- GPR37 (G protein-coupled receptor 37)
- MMP14 (matrix metallopeptidase 14)
- COL6A2 (collagen type VI alpha 2 chain)
- HTR2B (5-hydroxytryptamine receptor 2B)
- MMP3 (matrix metallopeptidase 3)
- BMP3 (bone morphogenetic protein 3)
- GDF1 (growth differentiation factor 1)
- FAS (Fas cell surface death receptor)
- PLAT (plasminogen activator, tissue type)
- SOD3 (superoxide dismutase 3)
- COL4A5 (collagen type IV alpha 5 chain)
- COL4A2 (collagen type IV alpha 2 chain)
- TGFB2 (transforming growth factor beta 2)
- IL2RG (interleukin 2 receptor subunit gamma)
- PTPRG (protein tyrosine phosphatase receptor type G)
- GRIA4 (glutamate ionotropic receptor AMPA type subunit 4)
- IL6R (interleukin 6 receptor)
- AR (androgen receptor)
- WNT2 (Wnt family member 2)
- THRB (thyroid hormone receptor beta)
- ESR2 (estrogen receptor 2)
- COL1A1 (collagen type I alpha 1 chain)
- GHRHR (growth hormone releasing hormone receptor)
- LAMB2 (laminin subunit beta 2)
- AGT (angiotensinogen)
- COL3A1 (collagen type III alpha 1 chain)
- PROS1 (protein S)
- COL13A1 (collagen type XIII alpha 1 chain)
- MFAP1 (microfibril associated protein 1)
- C8A (complement C8 alpha chain)
- LDLR (low density lipoprotein receptor)
- CXCL2 (C-X-C motif chemokine ligand 2)
- MGP (matrix Gla protein)
- LUM (lumican)
- TGFBR3 (transforming growth factor beta receptor 3)
